# cardiac chamber formation (GO:0003207)

Organism: Rattus norvegicus
Source: miEAA, GO Annotations indirect mature

microRNAs (2):
- rno-miR-34a-3p
- rno-miR-34a-5p
